GO term: attachment of mitotic spindle microtubules to kinetochore
Species: Xenopus tropicalis
Database: Gene Ontology annotations
Description: The cellular process in which spindle microtubules become physically associated with the proteins making up the kinetochore complex in mitosis.
Identifier: GO:0051315
Synonyms: attachment of spindle microtubules to kinetochore involved in mitosis; attachment of spindle microtubules to kinetochore involved in mitotic sister chromatid segregation; attachment of spindle microtubules to mitotic chromosome
Parent terms: is a attachment of spindle microtubules to kinetochore; is a mitotic cell cycle process; part of mitotic metaphase chromosome alignment
Child terms with annotated genes: mitotic sister chromatid biorientation (1)
Aspect: biological process
Evidence codes: IBA biological aspect of ancestor; IEA electronic annotation; ISS sequence or structural similarity

Genes annotated directly (4):
- cenpc (centromere protein C): involved in, IBA
- mad1l1 (mitotic arrest deficient 1 like 1): involved in, IBA
- ndc80 (NDC80 kinetochore complex component): acts upstream of or within, IEA; ISS | involved in, IBA
- champ1 (chromosome alignment maintaining phosphoprotein 1): acts upstream of or within, IEA

Genes annotated directly: acts upstream of or within, ISS (4):
seh1l, mapre1, ska3, ska1

Further genes annotated to more specific terms (1):
aurkb
